GIANT AXONAL NEUROPATHY 1
Homo sapiens, DisGeNET, all sources

UMLS: C1850386
Class: Disease or Syndrome

Score 0.3 or more (1):
GAN

Score below 0.1, mostly text-mined (8):
VIM, AAVS1, PRPH, BAG3, MAD2L1BP, IMMT, KIF1B, MAP1S
